Compound: WAY-331973
Species: Homo sapiens
Database: Probes & Drugs

Targets (4):
- CYP3A4 (cytochrome P450 family 3 subfamily A member 4): biochemical pActivity 5.35
- CYP2C9 (cytochrome P450 family 2 subfamily C member 9): biochemical pActivity 4.7
- CYP1A2 (cytochrome P450 family 1 subfamily A member 2): biochemical pActivity 4.8
- CYP2C19 (cytochrome P450 family 2 subfamily C member 19): biochemical pActivity 4.85
